Organism: Rattus norvegicus
Source: Rat Genome Database disease ontology annotations
Evidence codes: ISO sequence orthology; ISS sequence or structural similarity

Genes annotated directly (5):
- Arid1b (AT-rich interaction domain 1B): ISO from ClinVar
- Bcs1l (BCS1 ubiquinol-cytochrome c reductase complex chaperone): ISO from OMIM; ISO from ClinVar PMID:11528392; ISS from MouseDO
- Lyrm7 (LYR motif containing 7): ISO from CTD; ISO from ClinVar PMID:25741868
- Ryr1 (ryanodine receptor 1): ISO from ClinVar PMID:25741868
- Ttc19 (tetratricopeptide repeat domain 19): ISO from CTD PMID:21278747

Genes annotated directly: ISO from CTD (6):
- Uqcrb (ubiquinol-cytochrome c reductase binding protein)
- Uqcc3 (ubiquinol-cytochrome c reductase complex assembly factor 3)
- Uqcc2 (ubiquinol-cytochrome c reductase complex assembly factor 2)
- Cyc1 (cytochrome c-1)
- Uqcrc2 (ubiquinol cytochrome c reductase core protein 2)
- Uqcrq (ubiquinol-cytochrome c reductase, complex III subunit VII)

Disease: mitochondrial complex III deficiency nuclear type 1
A mitochondrial complex III deficiency characterized by onset at birth of lactic acidosis, hypotonia, hypoglycemia, failure to thrive, encephalopathy, and delayed psychomotor development and that has material basis in homozygous or compound heterozygous mutation in the nuclear-encoded BCS1L gene on chromosome 2q35.
Identifier: DOID:0080111
Synonyms: MC3DN1
Parent terms: is a mitochondrial complex III deficiency
